# Ansiform lobule

Organism: Mus musculus
Source: Enrichr library Allen Brain Atlas
Set type: genes expressed above or below the brain average in a brain structure
Resource: http://www.brain-map.org/

Up-regulated or higher (301):
A4gnt, Ablim1, Acot2, Acsbg1, Adamts12, Adgrf2, Aff1, Ahr, Als2, Dao, Apex2, Appl2, Arap1, Arhgap31, Arhgap33, Arhgap5, Arl11, Asb2, Asph, Astn2, Atn1, Atp2a3, Atp2b3, Atxn7l1, B3galnt2,
B3gnt5, Bbs10, Bdkrb1, Boc, Btg1, C15ORF27, C15ORF41, C1ORF21, C21ORF91, C3ORF58, C8ORF76, C9ORF131, Ca4, Cadm3, Calb2, Card6, Casq2, Cbln1, Cbln3, CCL3L3, Cd300a, Cd37, Cdc42bpa, Cdc42ep4, Cdh15,
Celsr1, Cep295nl, Cep76, Chd7, Cherp, Chn2, Clec16a, Cnksr3, Col18a1, Coro2b, Creg1, Cxcr1, Dgkd, Dido1, Dnm3, Dpf3, Dusp10, Dusp5, Elovl4, En2, Erc1, Ets1, Etv4, Exph5, Fabp2,
Fam107a, Fam107b, Fam117a, Fgf7, Fkbp5, Foxa2, Foxh1, Foxp4, Frs2, Fshr, Fundc2, Fxn, Fzd7, Gabra6, Galnt13, Gata5, Gdf10, Gfm2, Gipc2, Git2, Gja5, Glipr1l2, Gng13, Gpr142, Gpr149,
Gpr33, Gpr37l1, Gpr63, Gprc5c, Grid2, Grin2c, Grm4, H4c16, Hbegf, Hepacam, Hif3a, Hipk2, Hk2, Htr1b, Dap, Iglon5, Il16, Il2rb, Impdh1, Inpp5b, Isx, Itpripl2, Kcna10, Kcnc1, Kcnk10,
Kcnt1, Khnyn, KIAA0247, KIAA2026, Kitl, Kndc1, Krt84, Lalba, Lgi4, Lgr4, Lgr6, Lhx1, Lnx2, LOC100507656, Lrch1, Lrrc18, Lrrc32, Lta, Man2a2, Marchf4, Max, Mesp2, Mmp24, Mmp25, MORC2,
Mpp7, Mpzl1, Mst1r, Mtus1, Mybpc3, Myod1, Nat8b-ps, Nbr1, Neurod1, Nfatc4, Nfe2, Nfia, Nherf1, Nipal4, Nobox, Npas3, Odf2, Opn3, Or1n2, Or51b6, Otog, Paqr6, Patl1, Pax3, Pax6,
Pcbp4, Pcdhgc3, Pcgf2, Pcp2, Pcsk6, Pde5a, Pelp1, Pepd, Phactr3, Phactr4, Phc2, Pim1, Pitpnm1, Pkp3, Pla2g2e, Pla2g2f, Plxdc1, Pmm2, Pogk, Pou5f1, Ppp6r2, Prdm16, Prex2, Prokr1, Prpf38b,
Psd2, Psen2, Pspc1, Ptch1, Ptprb, Ptprm, Ptprr, Ptprz1, Pycr1, Rasal3, Rbm20, Rcor2, Rdh11, Reln, Rgl3, Rgs3, Rims2, Rnf43, Rpgrip1, Rps6ka1, Rsph6a, Rtel1, Rundc3b, Scnm1, Sebox,
Sec14l2, Selenom, Selenon, Sh2d1b1, Slc16a11, Slc1a6, Slc20a2, Slc22a4, Slc35c1, Slc4a4, Slc9a3, Slc9a5, Smarcd2, Smg1, Snai1, Snai2, Snrk, Sos1, Sox14, Specc1, Sphk2, Srgap2, Srpk3, St3gal2, St8sia2,
Stap2, Stk17b, Stmn2, Strc, Strn3, Stx1b, Sybu, Syne1, Syvn1, Tbx10, Tcof1, Tex13a, Tex261, Them4, Tie1, Timp4, Tjp2, Tmc8, Tmem109, Tmem145, Tmem154, Tmem174, Tmem177, Tmem234, Tmem91,
Tnc, Tor3a, Tpst2, Triobp, Trpc3, Ttll5, Ubn2, Ubox5, Unk, Vasn, Vim, Vmac, Vwa5b1, Wiz, Wnt3, Wscd2, Zbtb46, Zfp219, Zfp36l1, Zfp488, Zfp687, Zfp846, Zic1, Zic2, ZNF717,
Zp1

Down-regulated or lower (300):
Cops6, Olfm2, Vwa5b2, Angptl3, Nop56, Nme5, Erlin1, Cab39, Tmem183a, Nsun2, Ylpm1, Mapk11, H2az1, Fabp3, Tbc1d14, Reep5, C12ORF50, Stard4, Eipr1, Tmem39a, Rasa1, Atp2b4, Cacna2d1, Tppp, Plcl1,
Wdr35, Btrc, Trerf1, Elp3, Txndc5, Rps19, Cdkn2c, Chst1, Grin3a, Nt5dc1, Sntg1, Rpl15, Phka2, Blvra, Nol12, Insyn2a, Slc25a12, Ugdh, Cnn2, Bhlhb9, Tceal9, Usp11, Shoc2, Cpa4, Alg5,
Cpne6, Trex1, Chd5, Csmd3, Fbxl2, Zdbf2, Col6a2, Gpx4, Ap2m1, Zfyve16, Tra2b, Dynll1, Smurf1, Jam3, Necab2, Tceal6, Nrsn1, Stx16, Atp5mf, Rnpep, Prmt1, ZNF773, Ptprn, Cer1, Gtpbp4,
Klhdc8a, Hdac11, Bpgm, Sgsm1, Slc25a11, C3ORF67, Psma7, Apc, Myl6, C8ORF34, Wdr47, Nap1l2, Zswim6, Pld3, Oscp1, Rps8, Rpl5, Pcdh11x, Marcksl1, Ppia, Vsnl1, Rpl7a, Gnb2, Senp7, C15ORF57,
Gabra3, Ccdc124, Rgs4, Akt1, Copg2, Mycbp2, Ctss, Hdac3, Tdrd7, Ttc7, Pglyrp1, Neto1, Slc22a17, Rdx, Irx3, Sema3c, Rhob, Tcea2, Drc3, Rps28, Pgrmc1, Rasgrf1, Ttc3, Nol6, Cmas,
Mmachc, Fbxo3, Fig4, Ankrd24, Agpat4, Rnf168, Cacna1b, Prkacb, Galntl6, Fam171b, Snapc1, Gabrg3, Riok2, Plekhb2, Rps6, Rgs17, Chrm3, Dkk3, Slc6a7, Cela1, Hmgb4, Erh, Ddx39a, Fdps, Crhbp,
Cbln2, Syngr3, Zcchc12, Ran, Pnlip, S100pbp, Tmem179, Ly6h, Nsfl1c, Fto, Tctn3, Swi5, Mest, Evl, Arf5, Lta4h, Rnd2, Ntpcr, Angel2, Eml2, Mospd3, Robo1, Gfra1, Enah, Rpl6,
Slc17a6, Lmna, Zbtb1, Arl6ip1, ZNF483, Snca, Kif1a, Rcn2, Fam98c, Abcd1, Fstl5, Ssbp4, Ralyl, Tsr2, Rps11, Exosc5, Galns, Chrna7, Vstm2b, Resp18, Slit2, Ids, Matk, Slc7a4, Rgs11,
Wdr6, Pak3, Hsf4, Med11, Fbxo25, Sod1, F8, Trp53bp1, Col16a1, Pafah1b2, L1cam, Arvcf, Mpp1, Rab27b, Rpl8, Dnajc13, Rps23, Cdk4, Uqcrc1, Lrrc7, Vcp, Ppp1r1a, Lsm14a, Fam50a, Rcan2,
Uchl1, Lin7b, Cox7a2, Mapk8ip3, Rpl10, Meis2, Akap11, Scarb2, Stmn1, Atg5, Cdk9, Crtac1, Dpysl2, Dpysl5, Pink1, Thap4, Keap1, Pfdn5, Adck1, Stard3nl, Nrp2, Cpsf2, Tro, Capn7, Stxbp6,
Frat1, Sumo1, Rps24, Pcdh19, Ipo4, Kctd10, Pla2g6, Cox7a2l, Nova1, Gan, Tsn, Stau2, Rpl23, Sem1, Dennd1b, Rps16, Cyp51, Sec61a2, Fcgr2b, Carmil3, Fcho2, Pfn2, Hap1, Hs6st2, Nxph1,
Hsd17b11, Rasgrf2, Cd200, Srp72, Snurf, Ica1l, Gpc1, Rpl27a, Chrna2, Pam, Cox19, Bmpr2, Pdlim7, Csnk1e, Tfcp2, Nxf1, Oprl1, Ddhd1, Amotl1, Lingo1, Fcho1, Rps21, Sez6l2, Actr10, Dnajc24
